Transcription factor: Cebpg (CCAAT/enhancer binding protein gamma)
Organism: Mus musculus
Source: TFLink, small- and large-scale evidence

Targets (323):
Clcn3, Sh2d6, Miip, Tnfaip6, D5Ertd579e, Ccdc186, Chac1, Trim66, Tbce, Marchf6, Hsd3b1, Lars1, Serpinf1, Mrpl33, Pde4dip, Ormdl3, Asns, Csnk1g2, Gtf2f1, Pacsin2, U90926, Usp2, Tomm6, Smad3, Gne,
Phyhd1, Nf1, Rpia, Il6, Hnrnpdl, Slc19a2, Acaa1a, Tbrg1, Bltp3a, Arl14ep, Tnfaip2, Rbm39, Hax1, Plk3, Nupr1, Tor3a, Hspa14, Ruvbl2, Iars1, Fgf21, Nsun4, Pxdn, Ptpn22, Spata1, Fpgs,
Atf3, Mrpl54, Pard3, Snd1, Mideas, Il6ra, Klhdc3, Recql, Crls1, Txndc12, Ptgs2, Ppp2r5a, Mthfr, Trim46, Gm16253, Ciart, Cebpa, Smarcad1, Abhd11, Slc1a4, Atf6, Ptbp1, Kifc1, Sf3b2, Nisch,
Ubr2, Aqp9, Arhgef2, Abcc5, Igfbp4, Tnk2, Nars1, Htra1, Fibin, Spty2d1, Lhfpl2, Gm42674, Slc20a1, Samd8, Rgs12, Uvssa, Pkdcc, Il13ra2, Cebpb, Large2, Oxsm, Itgb5, Arl1, Ensa, Tars1,
Snx33, Bud31, Gys1, Atp13a3, Rpl13a, Il1rl2, Naaa, Ccp110, Eif4g2, Flna, Trpm8, Hjurp, Slc9a9, Ccl9, Cnn3, Cox6a2, Zfp708, Fdxr, Mfsd11, Rnf11, Mcm3, Slc45a4, Aldh18a1, Aldh1l2, Kat7,
Prkag2, Fndc7, S100pbp, Pfkp, Ppp1r15a, H3c2, Slc7a3, Pbld1, Stk40, Lztfl1, Dolk, Herpud1, Necap2, Apobec1, Phf10, Aars1, Frs3, Smurf1, Ap5s1, Gtpbp2, Scpep1, Ttc9c, Btf3l4, Tmco6, Pck2,
Hmox1, Ss18l2, Glrp1, Smad6, Mars1, Prkg2, Hnrnph3, Lmbrd1, Lrrc14, Bend6, Pafah1b2, Eif2s2, Hoxb9, Cped1, Dhrs7, Prmt3, Pbld2, H4c1, Il10, Cp, Clcn6, Esyt1, Abraxas2, Ark2c, Dars2,
Vars1, Cnot12, Cr1l, Ogfod1, 4930519G04Rik, Hnrnpul2, Wdr25, Mpc2, Gpt2, Stk25, Rbm4, Ddr2, Dcaf6, Calcrl, Cars1, Gm12258, Gars1, Plekha4, Dclre1c, Elovl1, Xbp1, Mindy3, Dhx33, Pex16, Fam161a,
Gm9936, Ank2, Eif4a1, Atg16l1, Nnt, Ran, Srsf2, Wars1, Zbtb10, Abraxas1, Vldlr, P2rx3, Plekhh3, Nudt21, Retn, Tecpr1, Inpp5b, Pdap1, Csf3, Zfp385b, Slc7a7, Rad23b, Capn10, Nup35, Morf4l2,
Cdnf, H2bc9, Aff1, Jdp2, Ankmy1, Slc1a5, Lsg1, Zbtb38, Uqcrq, Fn1, Kdm6b, Dhrs9, Plekha1, Cacul1, Cldn12, Cotl1, Kifc5b, Ssu72, Ddit3, Recql4, Psen2, Becn1, Sh3bp5l, Sbf2, Enc1,
Cass4, Mdn1, Acot2, Gtpbp4, Col1a1, Slit2, Atxn2l, Zfp365, Peds1, Mea1, Tac1, E030018B13Rik, Sertad2, Josd1, Slc25a39, Ywhag, Slc16a14, Dnaja3, Gdf9, Ppp1r15b, Got1, Gm49342, Creb5, Mtus1, Foxp1,
Dock3, Frat2, Cebpg, Rcc2, Knl1, Hspa9, Arhgap24, Eps15, Psat1, Eif1, Cenpl, Smim10l1, Ipmk, Pycr1, Cd2bp2, Pnp, Creld1, Ptges, Rusc2, Pcdh11x, Zfp672, Trib3, Zbtb18, Fv1, Bcat1,
Hsp90aa1, Slc6a9, Gm28557, Gm42791, Zfp696, Mbnl2, Nfe2l1, Ptpn12, Gm5444, Atg10, AI987944, Micu3, Taf15, Mdfic, Yars1, Orai2, H1f8, Rps6kb2, Mff, Taco1, Slc7a11, Cry2, Soat2
